Organism: Caenorhabditis elegans
Source: WormEnrichr library Coexpression Predicted GO Biological Process 2018
Set type: genes predicted for the term from their co-expression with genes already linked to it

Genes (52):
hcp-2, thoc-2, brc-1, bmk-1, isw-1, sas-6, scc-3, aspm-1, top-2, phf-10, hcp-4, mog-7, lin-35, smc-4, pig-1, acin-1, let-418, csc-1, trr-1, top-1, cdl-1, scc-1, tipn-1, mes-4, ani-1,
hel-1, cyk-4, dcr-1, crn-1, apc-1, rfc-3, hcp-1, fcd-2, sdc-1, him-1, zen-4, hcp-6, icp-1, pole-1, dna-2, smgl-2, mcm-10, pola-1, kle-2, xnp-1, mog-1, ctf-4, chk-1, ctr-9, pbrm-1,
efl-1, mes-3

Gene list: positive regulation of protein complex assembly (GO:0031334)
